hemostasis (GO:0007599)
Mus musculus, miEAA, GO Annotations indirect mature

microRNAs (12):
- mmu-miR-466i-5p
- mmu-miR-466d-5p
- mmu-miR-380-5p
- mmu-miR-342-5p
- mmu-miR-3066-5p
- mmu-miR-759
- mmu-miR-361-5p
- mmu-miR-125b-5p
- mmu-miR-466l-5p
- mmu-miR-5101
- mmu-miR-466k
- mmu-miR-582-3p
